# positive regulation of axon regeneration

Organism: Sus scrofa
Source: Gene Ontology annotations
Aspect: biological process
Evidence codes: IBA biological aspect of ancestor; IEA electronic annotation; ISS sequence or structural similarity

Any process that activates, maintains or increases the rate of axon regeneration.

Genes annotated directly (3):
- CNTF (ciliary neurotrophic factor): involved in, IBA
- PTN (pleiotrophin): involved in, ISS
- SCARF1 (scavenger receptor class F member 1): involved in, IEA

Identifier: GO:0048680
Synonyms: up regulation of axon regeneration; up-regulation of axon regeneration; upregulation of axon regeneration
Parent terms: is a positive regulation of response to external stimulus; is a regulation of axon regeneration; is a positive regulation of neuron projection regeneration; is a positive regulation of response to wounding
Regulates: positively regulates axon regeneration
